Disease: Ullrich congenital muscular dystrophy 1A
Species: Mus musculus
Database: Rat Genome Database disease ontology annotations
Description: An Ullrich congenital muscular dystrophy characterized by generalized muscle weakness and striking hypermobility of distal joints in conjunction with variable contractures of more proximal joints and normal intelligence that has material basis in homozygous, compound heterozygous, or heterozygous mutation in the COL6A1 gene on chromosome 21q22.
Identifier: DOID:0060946
Synonyms: UCMD1A
Parent terms: is a Ullrich congenital muscular dystrophy
Evidence codes: IAGP association of genotype and phenotype; ISO sequence orthology

Genes annotated directly (3):
- Col6a2 (collagen, type VI, alpha 2): ISO from ClinVar PMID:11381124
- Col6a1 (collagen, type VI, alpha 1): IAGP from MouseDO; ISO from OMIM; ISO from ClinVar PMID:15689448
- Col6a3 (collagen, type VI, alpha 3): ISO from ClinVar PMID:11992252
